PKN1 (protein kinase N1)
Homo sapiens, KEA3, GTEx.coexp library

Content: genes co-expressed with the kinase across GTEx samples

Co-expressed genes (299):
ST3GAL2, TAL1, GDPD5, CTSW, HCST, ACAP1, CDPF1, TRPV2, RNASEH2B, SAP25, CNPY3, KLRF1, CORO7, CMTM3, SASH3, CCR5, CD3E, TMEM71, GNGT2, PCED1B-AS1, BRI3, DOK2, RASGRP2, LINC00861, RENBP,
BTN2A1, THEMIS2, STK10, ABCD1, SEC14L1, GZMA, ARPC1B, HAVCR2, RASSF1, JMJD6, LIMD2, CD6, TBX21, VAMP5, IL2RG, ZYX, MPEG1, ANXA6, MAP4K2, TBC1D1, CHMP7, ITGB2-AS1, CCDC69, IL10RA, IL12RB1,
PYHIN1, GLIPR2, LILRB2, CARD9, ICAM2, SHISAL2A, SP140L, FXYD5, CARD8, PPM1M, BTN3A3, PSTPIP1, PACS1, CD3G, KLRK1, NCR3, MIR3667HG, ACOT9, SIGLEC17P, CD160, APOBEC3G, FASLG, FCGR3A, FES, MIIP,
CD96, PSMB8-AS1, INPPL1, TNFSF12, IFFO1, GIMAP8, RASAL3, RNF216, MRPL10, PPP2R3C, GIMAP6, STARD3, INPP5D, CTNNBL1, FLOT1, SH2B3, RIPOR1, APOBEC3D, GSDMD, ADGRE5, TCIRG1, CMTM7, CACNA1C-AS1, ZBP1, KLRB1,
ADA2, PHF12, FLT3LG, CD8A, DENND3, LSM10, GPSM3, IFNAR2, ST6GALNAC4, AOAH, SH2D2A, DPF2, FLI1, GRAP, PLCB2, CD3D, DOK1, GNAI2, MARCHF2, ARHGEF6, PDE6G, C11orf21, PHF19, UNC13D, LILRB1,
TAGAP, SIGLEC7, RANGRF, TAFAZZIN, FCRL6, LTB, GIMAP7, CABP4, TMEM273, TSPAN32, MCRIP1, COTL1, ARAP1, HLA-F, NCKAP1L, ARHGEF1, KLRG1, BTN3A1, UIMC1, ADPRH, ARHGAP45, FMNL1, FAM50A, LAT, CD52,
GRAMD1A, TMC8, IKZF1, ZNF792, EMP3, GIMAP5, HTRA2, LCK, CD244, CRTC2, NRROS, ITGAL, NCKAP5L, ARAP3, PLEKHO2, ZAP70, CD5, UBASH3A, DOCK8, PSMB10, IFI30, TNFRSF1B, PCED1B, AKNA, CD84,
SH2D1A, GPR18, CARD11, SAMD3, VAV1, DOCK2, TBC1D10C, USF1, KLRD1, PIK3R5, NLRC3, GIMAP2, IL27RA, SIRPG, PTPRCAP, PRF1, DENND4B, VASP, LPCAT1, CD40LG, CCND3, GZMK, RFLNB, MICB, MYO9B,
GAB3, CYBB, NKG7, RNASEH2C, GZMM, PXN, PIK3CD, PARVG, RANBP3, LAPTM5, TMC6, MED22, WIPF1, KXD1, ARHGAP25, AIP, FERMT3, DENND1C, ANXA2R, MAF1, TGFB1, CACNA1C-AS2, FGD2, GIMAP4, CD37,
PPP1R18, PTPN7, GZMB, SIPA1, TMEM106A, ARHGAP4, GAA, PSAP, NMUR1, LAIR1, CACNA2D4, STX2, ADAM19, CARINH, SLC15A3, CYBA, CD247, PPP1R12C, SH2D3C, HLX, GRAP2, JAK3, AIF1, ARHGAP9, TIGIT,
MUS81, RCSD1, KANK3, PRR14, WAS, PLEKHA2, CD300A, CD2, CD7, TRAF3IP3, PNPLA6, RNF166, SLC39A13, CHST12, MAN2B1, RIN3, SNAPC2, SIGIRR, LY9, ANKRD44, UCP2, LENG1, RBM38, LIMS2, TNFRSF4,
CD4, TMEM35B, HSH2D, LST1, LCP2, ABI3, THOC5, ITGB2, CD33, GIMAP1, HLA-B, MAP3K3, RNPEPL1, PATL2, ZBTB17, LINC02481, PLEKHO1, STAT5B, AP1S2, DNMT3A, RRN3P2, MFNG, ZNF433-AS1, FAM78A
